# MP_ABNORMAL_MOLAR_MORPHOLOGY

Organism: Mus musculus
Source: MSigDB 2026.2.Mm, Mammalian Phenotype Ontology

any structural anomaly of the most posterior teeth located on either side of the jaw, characterized by a large crown and broad chewing surface

Members (51):
- Lrp4 (low density lipoprotein receptor-related protein 4)
- Gata3 (GATA binding protein 3)
- Cpne7 (copine VII)
- Ambn (ameloblastin)
- Slc39a13 (solute carrier family 39 (metal ion transporter), member 13)
- Adamts2 (ADAM metallopeptidase with thrombospondin type 1 motif 2)
- Traf6 (TNF receptor-associated factor 6)
- Msx1 (msh homeobox 1)
- Grem2 (gremlin 2, DAN family BMP antagonist)
- Ift88 (intraflagellar transport 88)
- Sp6 (trans-acting transcription factor 6)
- Dlx5 (distal-less homeobox 5)
- Sostdc1 (sclerostin domain containing 1)
- Ngfr (nerve growth factor receptor (TNFR superfamily, member 16))
- Evc (EvC ciliary complex subunit 1)
- Bmp7 (bone morphogenetic protein 7)
- Src (src proto-oncogene, non-receptor tyrosine kinase)
- Spry2 (sprouty RTK signaling antagonist 2)
- Chuk (conserved helix-loop-helix ubiquitous kinase)
- Lef1 (lymphoid enhancer binding factor 1)
- Ctnnb1 (catenin beta 1)
- Ccdc154 (coiled-coil domain containing 154)
- Msx2 (msh homeobox 2)
- Lrp6 (low density lipoprotein receptor-related protein 6)
- Pou1f1 (POU domain, class 1, transcription factor 1)
- Eda (ectodysplasin-A)
- Ostm1 (osteopetrosis associated transmembrane protein 1)
- Satb2 (special AT-rich sequence binding protein 2)
- Bcl11b (B cell leukemia/lymphoma 11B)
- Pax9 (paired box 9)
- Runx2 (runt related transcription factor 2)
- Nkx2-3 (NK2 homeobox 3)
- Postn (periostin, osteoblast specific factor)
- Ascl5 (achaete-scute family bHLH transcription factor 5)
- Vwde (von Willebrand factor D and EGF domains)
- Edaradd (EDAR associated via death domain)
- Fgf10 (fibroblast growth factor 10)
- Enam (enamelin)
- Ibsp (integrin binding sialoprotein)
- Pitx2 (paired-like homeodomain transcription factor 2)
- Wnt10a (WNT family member 10A)
- Fgfr2 (fibroblast growth factor receptor 2)
- Fam20a (FAM20A, golgi associated secretory pathway pseudokinase)
- Fam20c (FAM20C, golgi associated secretory pathway kinase)
- Notum (notum palmitoleoyl-protein carboxylesterase)
- Edar (ectodysplasin-A receptor)
- Rps6ka3 (ribosomal protein S6 kinase A3)
- Dmp1 (dentin matrix protein 1)
- Nectin1 (nectin cell adhesion molecule 1)
- Amelx (amelogenin, X-linked)
- Nfic (nuclear factor I/C)

Exact source: MP:0002689
